# hsa-miR-193b

Organism: Homo sapiens
Source: miRecords validated targets

Validated targets (2):
- ESR1 (estrogen receptor 1): PMID 19684618
- PLAU (plasminogen activator, urokinase): PMID 19701247
